microRNA set: Gxylt2
Species: Mus musculus
Database: miEAA, miRTarBase mature

microRNAs (1):
- mmu-miR-377-3p
